somatic recombination of immunoglobulin gene segments
Mus musculus, Gene Ontology annotations

The process in which immunoglobulin genes are formed through recombination of the germline genetic elements, as known as immunoglobulin gene segments, within a single locus.

Identifier: GO:0016447
Synonyms: somatic recombination of antibody gene segments
Parent terms: is a somatic diversification of immune receptors via germline recombination within a single locus; is a somatic diversification of immunoglobulins
Child terms with annotated genes: somatic recombination of immunoglobulin genes involved in immune response (23); immunoglobulin V(D)J recombination (13)
Aspect: biological process
Evidence codes: IBA biological aspect of ancestor; IGI genetic interaction; IMP mutant phenotype

Genes annotated directly (6):
- Mlh1 (mutL homolog 1): acts upstream of or within, IMP (occurs in B cell; occurs in spleen) PMID:11828012
- Msh2 (mutS homolog 2): acts upstream of or within, IMP (occurs in B cell; occurs in spleen) PMID:11828012; IMP (occurs in B cell) PMID:14563316; IMP PMID:14568978; IGI with Ung (occurs in B cell) PMID:15494304; 1 more
- Msh3 (mutS homolog 3): acts upstream of or within, IMP PMID:15238604 | involved in, IBA
- Msh6 (mutS homolog 6): acts upstream of or within, IMP PMID:15238604
- Pms2 (PMS1 homolog2, mismatch repair system component): acts upstream of or within, IMP (occurs in B cell; occurs in spleen) PMID:11828012
- Ung (uracil DNA glycosylase): acts upstream of or within, IGI with Msh2 (occurs in B cell) PMID:15494304; IMP (occurs in B cell) PMID:15494304

Further genes annotated to more specific terms (30):
- Aicda (activation-induced cytidine deaminase)
- Batf (basic leucine zipper transcription factor, ATF-like)
- Ccr6 (C-C motif chemokine receptor 6)
- Cd40lg (CD40 ligand)
- Cyren (cell cycle regulator of NHEJ)
- Ercc1 (excision repair cross-complementing rodent repair deficiency, complementation group 1)
- Exo1 (exonuclease 1)
- Exosc3 (exosome component 3)
- Exosc6 (exosome component 6)
- Ezh2 (enhancer of zeste 2 polycomb repressive complex 2 subunit)
- Foxp1 (forkhead box P1)
- Hspd1 (heat shock protein 1 (chaperonin))
- Icosl (icos ligand)
- Lig4 (ligase IV, DNA, ATP-dependent)
- Nbn (nibrin)
- Ncaph (non-SMC condensin I complex, subunit H)
- Nfkbiz (nuclear factor of kappa light polypeptide gene enhancer in B cells inhibitor, zeta)
- Nhej1 (non-homologous end joining factor 1)
- Pcyt1a (phosphate cytidylyltransferase 1, choline, alpha isoform)
- Polb (polymerase (DNA directed), beta)
- Prkdc (protein kinase, DNA activated, catalytic polypeptide)
- Rnf168 (ring finger protein 168)
- Rnf8 (ring finger protein 8)
- Sanbr (SANT and BTB domain regulator of CSR)
- Smc2 (structural maintenance of chromosomes 2)
- Smc4 (structural maintenance of chromosomes 4)
- Swap70 (SWA-70 protein)
- Tcf3 (transcription factor 3)
- Xrcc4 (X-ray repair complementing 4)
- Yy1 (YY1 transcription factor)
